Disease: syndromic microphthalmia 3
Species: Danio rerio
Database: Alliance of Genome Resources disease annotations
Description: A syndromic microphthalmia characterized by clinical anophthalmia or microphthalmia, with various extraocular symptoms that has material basis in heterozygous mutation in the SOX2 gene on chromosome 3q26.33.
Identifier: DOID:0111801
Synonyms: AEG syndrome; anophthalmia/microphthalmia-esophageal atresia syndrome; anophthalmia, cinical, with associated anomalies; anophthalmia clinical with associated anomalies; anophthalmia-esophageal-genital syndrome; anophthalmia microphthalmia esophageal atresia
Parent terms: is a autosomal dominant disease; is a syndromic microphthalmia; is a esophageal atresia; is a Nervous System Malformations
Evidence codes: IEA electronic annotation

Associated genes (1):
- sox2 (SRY-box transcription factor 2): implicated via orthology, IEA based on SOX2 (Hsa)
